# GPA33

Organism: Homo sapiens
Source: Harmonizome dataset Pathway Commons Protein-Protein Interactions
Set type: interacting protein
Association: protein-protein associations from low-throughput or high-throughput protein-protein interaction data
Measurement: association by data aggregation

glycoprotein A33 (transmembrane). The glycoprotein encoded by this gene is a cell surface antigen that is expressed in greater than 95% of human colon cancers. The open reading frame encodes a 319-amino acid polypeptide having a putative secretory signal sequence and 3 potential glycosylation sites. The predicted mature protein has a 213-amino acid extracellular region, a single transmembrane domain, and a 62-amino acid intracellular tail. The sequence of the extracellular region contains 2 domains characteristic of the CD2 subgroup of the immunoglobulin (Ig) superfamily. [provided by RefSeq, Jul 2008] (NCBI Entrez Gene Database, 10223)

Genes (348):
HLA-A, XPO1, TPM3, NTPCR, AP2B1, LAP3, PRKDC, PPP2R2A, CFL1, CLTCL1, SH3GL2, SEC23A, ATP6V1H, COG1, SART3, ANXA11, FLNC, ESYT1, DYNC1H1, UBQLN2, MIF, EHD4, ASAH1, MYO1E, KHDRBS1,
WDR11, IQGAP2, SYNGR2, ELMO1, SLC2A3, PDCD6, SLC25A11, ARFGEF2, CAPG, DNAAF5, DRG1, PIP4K2C, ATP6V1E1, XPO4, FIG4, RDX, COPS4, STX3, SEC31A, CST4, BZW2, MYO1C, CD46, DNM2, ZWILCH,
SEPTIN2, CES2, ATP6V1A, SMG1, RAB5B, COPG1, ARCN1, MYH9, ANP32B, MCAM, COPS6, ST13P4, SEPTIN7, UBA1, TOMM34, PCBP1, IQGAP3, SNX2, UNC45A, ITGB4, LDHA, BZW1, COMMD5, PIP, MAPK3,
CYFIP1, MUC13, MAPK8, SCP2, DCTN2, TLN1, G6PD, FCSK, RAN, ACTN1, MYH11, TOMM70, SRP14, POT1, COPS2, NEDD4, PRDX1, PDXK, EPCAM, LTN1, EPB41L2, UBXN1, PLA2G4A, ADD1, AXIN1,
CTNNA1, ATP6V1C1, ITGB5, CAND1, CAPZA1, C11orf58, EZR, GNE, MYO6, EHD1, NCKAP1, RAB15, LGALS4, TNPO1, PLS1, FANCI, ACSL4, UBQLN1, ACTB, MINPP1, COPS5, PDCD10, DSTN, PFKM, SGTA,
BABAM2, RAB6A, TFRC, ANXA1, CUL2, AKT1, COPZ1, CD63, ACTG1, MROH1, VAC14, IPO5, PPP1CA, MYL12A, PHACTR4, GDI1, UBE2O, ARL2, CCDC22, KPNB1, FLNA, COG4, MYL6B, ITGA3, ZW10,
FCHO2, STRN3, ARF1, HUWE1, TMPO, EXOC4, SERPINB1, EFHD2, FNTB, ATP1B3, IQGAP1, COPS7B, MYL6, PLAA, CD9, COPS3, WASHC4, COPB2, SERBP1, MAPRE1, COASY, ATP1A1, KIF5B, AHNAK, NADSYN1,
KRAS, LDHB, COPA, RAB10, MAPK1, MOGS, MYO1F, C11ORF48, WNK1, MX1, PHGDH, SLC2A1, TAGLN2, PPP2R1A, KLC4, COPG2, MSN, ARHGAP1, NAP1L1, PTGES2, GET3, PCNA, XPOT, ILF3, DTYMK,
LAMP1, SRP68, MYO1A, XPO5, IFRD1, PAICS, MAP7, PPIA, RAB12, ACACA, IPO4, SUPT16H, TTC39B, AP2A2, PDIA3, GAPDH, RIGI, GPN1, ARHGDIB, TALDO1, KLC1, ITGAV, KNTC1, PFKP, APEX1,
SPTAN1, CAPZB, STIP1, SLC2A14, PLEC, EIF3M, PPIB, RSU1, TKFC, RAC1, TPT1, ARRB1, PTER, CASP10, NCAPG, PFKFB2, TP53I3, STARD10, PPL, PLEK2, RAB14, RAB11B, FASN, BAG6, COPB1,
MYO1B, VSNL1, CAMK2G, RHOB, SRP72, CSTA, COPS7A, ENO1, PLCD3, PFKL, EPB41L1, AIMP1, ACSS2, MYH14, STAT3, OXSR1, RAB5C, CLTA, COG6, PPP5C, USO1, AP1B1, MYL12B, COBLL1, ACTA2,
IWS1, SEPTIN9, CHMP2A, AP3S1, RCC2, ECPAS, CSE1L, OSBP, SLC7A1, NPM1, CDCP1, AP3D1, CLTC, PRPS2, SNX1, ATP6V1B2, RAB11A, AGR2, SET, PYGB, LPCAT2, TRIM28, VPS35, FANCD2, ITGA6,
RRAS, SETD3, CSK, RAB7A, ACTN4, ITGB1, PITPNB, PTTG1IP, SELENBP1, RAC2, ANPEP, ANXA2, IGF2BP2, FUBP1, LASP1, SPTBN1, ITGA2, SERPINB6, PLIN3, BPNT1, ANXA7, CUL4A, CUL3, CD44, SLC1A5,
CASP3, PKM, GLMN, CAPZA2, PLCB3, RACK1, STAT1, PRKCA, FNTA, RAB1A, SDCBP, HMGB1, ALYREF, ARHGEF10L, COPS8, CBS, XPO7, DNM1L, MVB12A, CDC42, FLNB, OLA1, GSK3B

Link: http://www.ncbi.nlm.nih.gov/gene/10223
